# negative regulation of cellular response to oxidative stress

Organism: Homo sapiens
Source: Harmonizome dataset GO Biological Process Annotations
Set type: biological process
Association: gene-biological process associations from curated gene annotations
Measurement: association by literature curation

Any process that stops, prevents or reduces the frequency, rate or extent of cellular response to oxidative stress. (Gene Ontology, GO_1900408)

Genes (29):
TXN, NONO, PYCR1, ATF4, NFE2L2, SIRT1, PARK7, HIF1A, SOD2, GPR37, NOL3, HGF, HTRA2, HSPB1, VNN1, GPR37L1, INS, PINK1, TRAP1, PRKN, AKT1, MAPK7, MET, RACK1, GPX1,
HP, LRRK2, NME5, BAG5

Link: http://amigo.geneontology.org/amigo/term/GO:1900408
